Virgaria nigra: curated Gene Ontology annotations
Source: UniProt-GOA
Evidence codes: ISS sequence or structural similarity

(2E,6E)-farnesyl diphosphate synthase activity (molecular function, GO:0004337)
- P9WEF2 (Geranylgeranyl pyrophosphate synthase vniC): enables, ISS

dimethylallyltranstransferase activity (molecular function, GO:0004161)
- P9WEF2: enables, ISS

geranylgeranyl diphosphate synthase activity (molecular function, GO:0004311)
- P9WEF2: enables, ISS

cytoplasm (cellular component, GO:0005737)
- P9WEF2: located in, ISS
